HOXA11 (homeobox A11)
Homo sapiens, ChEA3 tissue library, upper GI

Content: genes co-expressed with the factor in samples of this tissue

Co-expressed genes (300):
CCDC87, AC129492.1, DGKZP1, RP11-77K12.1, RP11-80H5.5, GRIN1, RAB19, ALG1L8P, RP11-382N13.3, EFNA2, UBE2FP1, TMEM238, ELOA2, RP11-697N18.2, RP11-141C7.3, GAL3ST2, FOXE3, RP11-47A17.2, RP5-1061H20.3, RXFP4, SLC6A7, RP11-434H6.2, URAD, NXPE1, C17orf100,
KB-1247B1.1, MUC2, EPPK1, ZNF965P, RP11-578F21.6, SPMAP2L, SOWAHA, DUX4L9, SRD5A3P1, TMEM72, AC024060.1, CA7, RP11-641C17.1, RPS3P2, SDHDP2, GSG1L, HIRAP1, NXPE4, GPT, PVRIG2P, AC104073.1, DUSP8P2, BCRP8, RBMXL3, KCNA6,
PRB1, CCDC92B, NEU4, DADB-127H9.10, THEM6, ZNF511-PRAP1, PCDH8P1, HOXC12, H3-4, AC017028.1, UGT1A13P, CHAT, PROB1, CDC42EP3P1, RP11-241M13.2, FOXD2, CYP26C1, WNK2, CHCHD4P4, DGKQ, AC005838.2, GPR75-ASB3, CTC-344H19.6, ATOH1, FKBP1AP2,
CEACAM16, GP9, TRBV29OR9-2, LETM1P2, RP5-998G20.1, RP11-110J1.2, PCK1, RP11-148O7.2, FAM47A, YR211F11.2, RP11-95J11.1, KIR3DS1, NRARP, RP11-43P8.2, RABL6, RP11-15J10.9, AIFM3, MYL6BP1, RP11-613E4.4, CDX1, CTD-3222D19.2, RP11-7G12.2, DDI1, ITIH3, SP8,
CDX2, RP11-451H23.1, RP11-328P23.3, AC018867.1, RETNLB, USP35, NRSN1, AGGF1P6, ANGPTL8, SLC32A1, AC092384.1, RP11-212F11.1, RP11-560G2.2, NPY4R, TUBAL3, EIF4HP2, ACSS2, WFDC6, DISP2, RP11-807H22.6, RP11-172C16.5, FCGBP, NUTM2G, KCNJ9, REPS2,
AC096649.1, RP11-12J10.3, MTCO3P9, TOR4A, CTB-25J19.1, KLK15, HTATSF1P2, AJM1, RP11-62C3.10, RP11-343B22.2, HAND1, SPACA4, OAZ2, YTHDF1P1, STUM, CES3, CTAGE14P, MYO1D, AMN, RP11-823P9.3, GAPDHP27, OMP, TYRO3P, MYO7B, KLK4,
RP11-172C16.4, CAPN15, SNRNP70, H2AZP6, RP11-407N17.2, ATF4P3, RP11-443P15.2, RP11-440E5.1, PHGR1, CDSN, AGGF1P2, ABR, NAPRT, RP11-795J1.2, ARHGEF10L, HOXA10, RP1-4G17.5, HNRNPUL2-BSCL2, CEP170B, LGALS4, LEFTY1, MYO9B, TEKTIP1, TNRC18, OR2A13P,
AC024937.4, RP4-659I19.1, RP11-349G13.3, RP11-49C9.2, CTD-2012J19.1, CDHR1, RP11-346C16.2, RP11-255H23.5, RP11-497H16.5, INTS1, CC2D1A, RP11-334A14.2, TFAP2E, ZIC3, PPP2R2DP1, RP11-603B24.2, PTGDR, UGT1A9, CLUH, AC093162.5, ABCA2, LLGL2, ZFHX3, NOTCH1, ANKRD30BL,
MYH14, ARHGEF16, SKOR2, RNF113B, DTX2P1, ABCG8, RNPEP, FRMPD2B, TPM3P7, RP11-766H1.1, SLC34A3, SBF1P1, RP11-5A19.5, MBOAT7, ITPKA, HR, SCRIB, RP11-1007J8.1, PRELID1P3, SPATA46, AC114812.5, RP11-178C3.8, SH3GL1P2, KCNV2, AC013268.3,
HSD11B2, RP4-800G7.3, HMGA1P2, UGT1A3, GUSBP8, PADI2, RP11-314N13.10, LA16C-360H6.2, TEDC1, RPL35AP30, ENTPD8, AGRN, TRIM11, RP11-357K9.2, NEURL1, ANO7, GULOP, REXO1, NDOR1, ATP2A3, RP11-780M14.1, KIFC2, IL17RE, RP11-476C8.2, BICDL2,
TRPM4, CCNJP2, ZNRF2, MICAL3, RP11-678G14.5, LDHD, RP11-379I19.2, TINAGL1, RP11-1223D19.5, RP11-208G20.3, CTD-2547E10.3, PLEC, PLCB3, SLC25A6P3, LRRC26, AC009299.5, AC133644.3, ZZEF1, RP11-424M22.1, TRAJ33, MLEC, LIMK2, NTSR1, MPST, NXPE2,
KIAA2013, ITM2C, MAB21L2, VPS51, SATB2, PCNAP1, BEST2, ESRRA, CLDN3, FBXL19, LONRF3, ANAPC2, RP11-181D18.4, AC073063.10, ZBTB7A, ACADS, CLIP2, BUB1P1, MUC4, RP11-169D4.4, PSORS1C2, RP11-267D19.2, NHERF4, CTC-398G3.6, ZNF219
